Organism: Saccharomyces cerevisiae S288C
Source: Alliance of Genome Resources disease annotations
Evidence codes: IEA electronic annotation

Associated genes (1):
- ECM16 (ATP-dependent RNA helicase ECM16): implicated via orthology, IEA based on DHX37 (Hsa)

Further genes annotated to more specific terms (6):
- YPR1 (trifunctional aldehyde reductase/carbonyl reductase (NADPH)/glucose 1-dehydrogenase (NADP(+)) YPR1)
- GCY1 (glycerol 2-dehydrogenase (NADP(+)) GCY1)
- GRE3 (trifunctional aldehyde reductase/xylose reductase/glucose 1-dehydrogenase (NADP(+)))
- YJR096W (aldo-keto reductase superfamily protein)
- CDC15 (serine/threonine protein kinase CDC15)
- PHO8 (alkaline phosphatase PHO8)

Disease: 46,XY complete gonadal dysgenesis
A gonadal dysgenesis that is characterized by a normal 46,XY karyotype along with a progressive loss of germ cells on the developing gonads of an embryo.
Identifier: DOID:14448
Synonyms: 46,XY DSD/46,XY CGD; 46 XY gonadal dysgenesis; 46, XY Gonadal Sex Reversal; 46,XY sex reversal; Pure Gonadal Dysgenesis 46,XY; Swyer Syndrome
Parent terms: is a gonadal dysgenesis; is a 46, XY Disorders of Sex Development
Child terms with annotated genes: 46,XY sex reversal 6 (1); 46,XY sex reversal 8 (4); gonadoblastoma (1)
